2-AMINOPHENOXAZINONE
Homo sapiens, DGIdb

Targets (9):
- MAPT (microtubule associated protein tau): DTC
- POLB (DNA polymerase beta): DTC
- POLK (DNA polymerase kappa): DTC
- KDM4E (lysine demethylase 4E): DTC
- ALPG (alkaline phosphatase, germ cell): DTC
- ALPI (alkaline phosphatase, intestinal): DTC
- POLI (DNA polymerase iota): DTC
- BAZ2B (bromodomain adjacent to zinc finger domain 2B): DTC
- ALPL (alkaline phosphatase, biomineralization associated): DTC
